Gene set: PRKCE
Organism: Homo sapiens
Source: Enrichr library KEA 2015
Set type: substrates of a kinase
Resource: http://amp.pharm.mssm.edu/Enrichr

Genes (46):
- FBXW7 (F-box and WD repeat domain containing 7)
- PRKCE (protein kinase C epsilon)
- BAD (BCL2 associated agonist of cell death)
- RAB11A (RAB11A, member RAS oncogene family)
- PRKD1 (protein kinase D1)
- TNNI3 (troponin I3, cardiac type)
- MAPT (microtubule associated protein tau)
- TICAM2 (TIR domain containing adaptor molecule 2)
- RAB5A (RAB5A, member RAS oncogene family)
- PKD2 (polycystin 2, transient receptor potential cation channel)
- IRS1 (insulin receptor substrate 1)
- GAD1 (glutamate decarboxylase 1)
- NSF (N-ethylmaleimide sensitive factor, vesicle fusing ATPase)
- MET (MET proto-oncogene, receptor tyrosine kinase)
- CTNND1 (catenin delta 1)
- GNAI2 (G protein subunit alpha i2)
- NREP (neuronal regeneration related protein)
- KIR3DL1 (killer cell immunoglobulin like receptor, three Ig domains and long cytoplasmic tail 1)
- UGT1A7 (UDP glucuronosyltransferase family 1 member A7)
- OPRD1 (opioid receptor delta 1)
- TRPV1 (transient receptor potential cation channel subfamily V member 1)
- OPRM1 (opioid receptor mu 1)
- PPP1R14A (protein phosphatase 1 regulatory inhibitor subunit 14A)
- SLC6A2 (solute carrier family 6 member 2)
- ADAM17 (ADAM metallopeptidase domain 17)
- GNG12 (G protein subunit gamma 12)
- FGFR1 (fibroblast growth factor receptor 1)
- IQGAP1 (IQ motif containing GTPase activating protein 1)
- PRKD2 (protein kinase D2)
- ADAP1 (ArfGAP with dual PH domains 1)
- RPS6KB2 (ribosomal protein S6 kinase B2)
- SLC4A3 (solute carrier family 4 member 3)
- MYBPC3 (myosin binding protein C3)
- NRIP1 (nuclear receptor interacting protein 1)
- AICDA (activation induced cytidine deaminase)
- TJP1 (tight junction protein 1)
- GABRG2 (gamma-aminobutyric acid type A receptor subunit gamma2)
- STAT3 (signal transducer and activator of transcription 3)
- GRM5 (glutamate metabotropic receptor 5)
- ITGB1 (integrin subunit beta 1)
- ATF2 (activating transcription factor 2)
- GJA1 (gap junction protein alpha 1)
- CHAT (choline O-acetyltransferase)
- KRT18 (keratin 18)
- OCLN (occludin)
- CREB1 (cAMP responsive element binding protein 1)
